Organism: Caenorhabditis elegans
Source: WormEnrichr library GO Biological Process 2018
Set type: genes annotated to a Gene Ontology biological process

Genes (10):
ark-1, dpy-22, pat-2, pat-3, ptp-2, rom-3, rom-4, sft-4, tln-1, W05B10.4

Gene set: regulation of epidermal growth factor receptor signaling pathway (GO:0042058)
